GO term: nuclear estrogen receptor activity
Species: Rattus norvegicus
Database: Gene Ontology annotations
Description: A nuclear receptor activity regulated by estrogen binding and modulating the transcription of specific gene sets transcribed by RNA polymerase II.
Identifier: GO:0030284
Parent terms: is a nuclear steroid receptor activity
Aspect: molecular function
Evidence codes: IBA biological aspect of ancestor; IEA electronic annotation; ISO sequence orthology

Genes annotated directly (4):
- Esr2 (estrogen receptor 2): enables, IEA; ISO
- Esr1 (estrogen receptor 1): enables, IEA; ISO
- Gper1 (G protein-coupled estrogen receptor 1): enables, IBA; ISO
- Pde3a (phosphodiesterase 3A): enables, IEA; ISO
